# preribosome, large subunit precursor

Organism: Homo sapiens
Source: Enrichr library Jensen COMPARTMENTS
Set type: proteins located in a subcellular compartment
Resource: http://compartments.jensenlab.org/

Genes (27):
- AAMP (angio associated migratory cell protein)
- BOP1 (BOP1 ribosomal biogenesis factor)
- CCDC86 (coiled-coil domain containing 86)
- EBNA1BP2 (EBNA1 binding protein 2)
- EIF6 (eukaryotic translation initiation factor 6)
- FTSJ3 (FtsJ RNA 2'-O-methyltransferase 3)
- LAS1L (LAS1 like ribosome biogenesis factor)
- MAK16 (MAK16 homolog)
- MDN1 (midasin AAA ATPase 1)
- MRTO4 (MRT4 homolog, ribosome maturation factor)
- NOC2L (NOC2 like nucleolar associated transcriptional repressor)
- NSA2 (NSA2 ribosome biogenesis factor)
- PES1 (pescadillo ribosomal biogenesis factor 1)
- PPAN (peter pan homolog)
- RPF1 (ribosome production factor 1 homolog)
- RPLP0 (ribosomal protein lateral stalk subunit P0)
- RPLP1 (ribosomal protein lateral stalk subunit P1)
- RPLP2 (ribosomal protein lateral stalk subunit P2)
- RRP1 (ribosomal RNA processing 1)
- RRP15 (ribosomal RNA processing 15 homolog)
- RRP1B (ribosomal RNA processing 1B)
- RRS1 (regulator of ribosome synthesis 1)
- TEX10 (testis expressed 10)
- WDR12 (WD repeat domain 12)
- WDR37 (WD repeat domain 37)
- WDR74 (WD repeat domain 74)
- ZNF622 (zinc finger protein 622)
